# positive regulation of appetite

Organism: Macaca mulatta
Source: Gene Ontology annotations
Aspect: biological process
Evidence codes: IBA biological aspect of ancestor; IEA electronic annotation; ISS sequence or structural similarity

Any process that increases appetite.

Genes annotated directly (5):
- AGRP (agouti related neuropeptide): involved in, IEA
- GHRL (ghrelin and obestatin prepropeptide): involved in, IBA
- GHSR (growth hormone secretagogue receptor): involved in, IEA
- NPY (neuropeptide Y): involved in, ISS
- OR4M1 (olfactory receptor, family 4, subfamily M, member 1): involved in, IEA

Identifier: GO:0032100
Synonyms: up regulation of appetite; up-regulation of appetite; upregulation of appetite
Parent terms: is a positive regulation of response to food; is a regulation of appetite
